THAP4 (THAP domain containing 4)
Homo sapiens, ChEA3, ARCHS4 co-expression library

Content: the 300 genes whose expression follows the factor's most closely across public RNA-seq samples

Co-expressed genes (300):
ATAD3A, CLUH, NACC1, EIF5A, RPL8, PPP1R14B, BOP1, U2AF2, TRAF7, PES1, DVL1, TRIM28, LMNB2, VARS1, NELFB, ZNF598, AHCY, NOC2L, MRPL12, MYBBP1A, RPL29, GIPC1, TTLL12, TRAP1, AKT1S1,
PTPA, CARM1, PYCR1, IPO4, PSMD3, IRAK1, USP5, SLC25A10, SCRIB, PRPF19, SNRPA, MAZ, HNRNPAB, CENPB, PRMT1, BSG, NCLN, LRRC59, EIF4G1, INTS1, DDX54, EEF2, ISOC2, SLC2A4RG, POLRMT,
HDGF, SLC4A2, SZRD1, ALYREF, PACSIN3, ERF, B4GALT2, PTGES2, PRKCSH, SSRP1, SCAF1, EIF3C, ZNF787, WDR5, RAVER1, RANGAP1, NT5DC2, SLC25A6, UBE2M, SH3GL1, IRF2BP1, RAB1B, ESRRA, SF3A2, SART1,
ARHGDIA, PRRC2A, ZNF768, SF3B4, SMG5, MDH2, DUS1L, SRM, HSF1, UBE2S, LONP1, EIF3B, CHERP, KIF1C, FBXL19, RBM42, DAZAP1, NPM3, HMGA1, RPS2P5, MYBL2, RAD23A, BAG6, HDLBP, TKT,
RPS2, POLD2, STIP1, TUFM, SLC52A2, DHX37, STK25, SAPCD2, PHB1, KLF16, RPL12, RCC1, THOP1, MRPS2, SLC27A4, PKN1, GNB2, GCN1, SCYL1, EIF4H, UBQLN4, CDK16, MACROD1, CTDNEP1, POLD1,
PA2G4, HNRNPUL1, FKBP4, RPS10, LARP1, CAD, CCT7, RPUSD1, PDAP1, EIF3G, TRIP6, MRPS34, MFN2, SDF4, TEAD4, AP1S1, ADAM15, CDC42EP1, MOGS, HNRNPL, BTBD2, TAF6, PHB2, ADRM1, GANAB,
NME2, CCT3, RPS6KA4, SND1, MRPL4, RPL18, YBX1, ALDOA, LZTS2, FOXM1, SLC1A5, RCC1L, PKN3, YKT6, SENP3, UPF1, INCENP, REPIN1, IMPDH2, MTA1, APH1A, ENTR1, AP3D1, MAP2K2, CLPTM1,
SMARCD2, P4HB, PCNX3, FLII, RPS17, RUVBL2, CCDC86, CPTP, CYC1, NOB1, PLCB3, NFE2L1, HCFC1, UBA1, RPLP0, CPSF1, NR2F6, KIFC1, EMD, ACTN4, ICMT, SACK1H, CIZ1, TELO2, PPM1G,
STRN4, GTF3C1, PKM, MEN1, ZNF865, IFRD2, SMPD4, STUB1, JPT2, EDC4, RECQL4, TCF3, PPP5C, CAPNS1, CSNK1G2, DAPK3, H2AX, PTPN23, RCC2, ZNF512B, RPS5, EEF1D, TRIP10, SRRT, BCAR1,
MYO1C, SF3B2, TUBB4B, RPL7A, LRFN4, APEH, AKT1, MRPL38, AAMP, TMEM201, LSR, NOP9, SGTA, CCDC124, SEC61A1, SAE1, DCAF15, SHMT2, ARFGAP1, DRAP1, FARSA, RALY, ZDHHC8, WDR46, NOL6,
AURKAIP1, PIK3R2, PKMYT1, RNF40, GATAD2A, NME4, E2F1, XAB2, DNAAF5, CLTB, TMUB1, LRP5, GIT1, STOML2, MGAT4B, CDCA5, MLST8, GAPDH, PRR12, ELK1, REXO1, FBL, OGDH, RNF126, LGALS3BP,
SNRPB, HIRA, RRS1, ZNF358, TSPAN17, FSCN1, CAPN15, PCYT2, EPHB4, ATXN2L, RAB35, ABL1, BAX, FAM234A, PPP6R1, GSK3A, EEF1A2, MAST2, TMEM259, TAOK2, GET3, ELOCP4, NMTRS-TGA3-1, IGHD1-1, IGHD1-14
